retinitis pigmentosa 2
Homo sapiens, GenCC gene-disease validity submissions

Identifier: MONDO:0010723

Genes (1):
- RP2 (RP2 activator of ARL3 GTPase): strong (x-linked, Labcorp Genetics (formerly Invitae)) PMID:10937588 PMID:11462235; strong (x-linked, PanelApp Australia) PMID:8225316 PMID:9697692; definitive (x-linked, G2P) PMID:9697692 PMID:10053026
